Set: brain neoplasms; glioblastoma
Species: Homo sapiens
Database: Harmonizome dataset GAD Gene-Disease Associations
Description: disease cluster belonging to disease group cancer (Genetic Association Database)
Set type: disease
Association: gene-disease associations curated from genetic association studies
Measurement: genetic association by data aggregation from genome-wide association and other genetic association studies

Genes (24):
ABCB1, AURKA, AURKB, BRCA1, CDK4, CDKN2A, EGF, EGFR, EME1, EXO1, HLA-A, HLA-B, HLA-C, IDH1, IL13, IL4, IL4R, MDM2, MGMT, MTHFR, NBN, PDGFRA, PTEN, TP53
